microRNA set: Thap1
Species: Mus musculus
Database: miEAA, miRTarBase mature

microRNAs (6):
- mmu-miR-3473c
- mmu-miR-3082-3p
- mmu-miR-140-5p
- mmu-miR-876-3p
- mmu-miR-5098
- mmu-miR-122-5p
